Relations of Homo sapiens SYNRG in curated interaction databases, through Pathway Commons

SYNRG interacts with AATK (IntAct/BioGRID) [PMID 35384245]; AFTPH (BioGRID) [PMID 15758025, 33961781]; AP1B1 (BioGRID) [PMID 33961781]; AP1G1 (BioGRID/HPRD) [PMID 10747088, 10814529, 12042876, 15758025]; AP1G2 (IntAct/BioGRID/HPRD) [PMID 10477754, 10814529, 28514442, 33961781]; AP1M2 (BioGRID) [PMID 33961781]; AP1S2 (IntAct/BioGRID) [PMID 26496610, 28514442, 33961781]; AP1S3 (BioGRID) [PMID 33961781]; AP2B1 (BioGRID) [PMID 34079125]; APPBP2 (IntAct/BioGRID) [PMID 25416956, 32296183]; ARHGAP18 (BioGRID) [PMID 35271311]; ATG9A (BioGRID) [PMID 34369648]; AURKA (IntAct/BioGRID) [PMID 26186194, 28514442, 33961781]; BIN1 (BioGRID) [PMID 35831314]; CCDC91 (HPRD) [PMID 12808037]; CFTR (IntAct) [PMID 36012204]; CLTA (BioGRID) [PMID 34079125]; CLTB (BioGRID) [PMID 34079125]; DEPTOR (BioGRID) [PMID 35216969]; DYNLT1 (BioGRID) [PMID 26638075]; FGFR2 (IntAct/BioGRID) [PMID 35384245]; FGFR4 (IntAct/BioGRID) [PMID 35384245]; GGA1 (IntAct/BioGRID/HPRD) [PMID 10747088, 10814529, 12858163, 17506864]; GGA2 (IntAct/BioGRID/HPRD) [PMID 10747088, 10814529]; GGA3 (IntAct/BioGRID) [PMID 12858162, 37100772].
SYNRG interacts with GSK3A (BioGRID) [PMID 36779422]; GSK3B (BioGRID) [PMID 36779422]; GTSE1 (IntAct/BioGRID) [PMID 26496610]; HEATR5B (BioGRID) [PMID 15758025]; HOOK3 (BioGRID) [PMID 28718761]; HSPA1A (BioGRID) [PMID 33961781]; HSPA1B (BioGRID) [PMID 33961781]; HSPA7 (BioGRID) [PMID 33961781]; LAMTOR1 (BioGRID) [PMID 34079125]; MAP1LC3B (BioGRID) [PMID 31006538]; MAPT (IntAct) [PMID 35063084]; MLF1 (IntAct/BioGRID) [PMID 26186194, 28514442, 33961781]; MYO6 (IntAct/BioGRID) [PMID 29467281]; N4BP2L2 (HPRD) [PMID 10814529]; NAA40 (BioGRID) [PMID 33916271]; NEK4 (IntAct/BioGRID) [PMID 25798074]; PFN1 (BioGRID) [PMID 34079125]; PIN4 (BioGRID) [PMID 35271311]; PML (BioGRID) [PMID 34795231]; PTPN23 (BioGRID) [PMID 34761192]; RAB11A (BioGRID) [PMID 34079125, 37232246]; RAB25 (BioGRID) [PMID 37232246]; RAB4A (BioGRID) [PMID 34079125]; RABEP1 (IntAct) [PMID 37100772]; SCAMP1 (BioGRID/HPRD) [PMID 10777571].
SYNRG interacts with SFN (IntAct/BioGRID) [PMID 36931259]; SMAP2 (BioGRID) [PMID 29395067]; STAU1 (BioGRID) [PMID 36232890]; STK38L (IntAct) [PMID 30108113]; STX6 (BioGRID) [PMID 34079125]; STX7 (BioGRID) [PMID 34079125]; SYNE3 (BioGRID) [PMID 34079125]; TCTE1 (IntAct) [PMID 26638075]; TGOLN2 (IntAct/BioGRID) [PMID 29568061]; TIPARP (BioGRID) [PMID 35439318]; TOP3B (BioGRID) [PMID 35748872]; TUBGCP4 (IntAct/BioGRID) [PMID 26496610]; UBA3 (BioGRID) [PMID 35831314]; VAPA (IntAct/BioGRID) [PMID 28514442, 33961781]; VAPB (IntAct/BioGRID) [PMID 26186194, 28514442, 33961781]; VASP (BioGRID) [PMID 34079125]; VIRMA (BioGRID) [PMID 29507755]; XPO1 (BioGRID) [PMID 26673895]; YWHAB (IntAct/BioGRID) [PMID 36931259]; YWHAE (IntAct/BioGRID) [PMID 36931259]; YWHAG (IntAct/BioGRID) [PMID 36931259]; YWHAH (IntAct/BioGRID) [PMID 36931259]; YWHAQ (IntAct/BioGRID) [PMID 36931259]; YWHAZ (IntAct/BioGRID) [PMID 36931259]; ZRANB1 (BioGRID) [PMID 35944360].